Gene set: T84
Species: Homo sapiens
Database: Enrichr library DepMap CRISPR GeneDependency CellLines 2023
Set type: genes whose CRISPR knockout reduces the fitness of a cancer cell line
Resource: https://depmap.org/

Genes (445):
AARS2, AARSD1, ADAT3, ADSS2, AGBL3, AKIRIN1, ANKRD49, APC, AQP7, ARHGAP27, ARHGEF5, ARPC2, ARPC5, ASCC3, ATG101, ATIC, ATP13A1, AURKAIP1, B3GAT3, BAG6, BCS1L, BIRC6, BMP8B, BMPR1A, BRAP,
BRK1, BTAF1, C1QBP, CAD, CAMLG, CBLL1, CCND2, CDC42SE1, CDX2, CEND1, CENPP, CEP43, CERT1, CFAP276, CHKA, CHRNG, CHTF18, CHTOP, CIRSR, CNOT9, CNTNAP3, COA3, COASY, COG2, COP1,
COQ2, CORO6, COX11, COX4I1, COX5B, COX6B1, COX6C, CPAMD8, CROCC, CTAGE9, CTBP2, CTC1, CTNNB1, CTNNBIP1, CYC1, DARS2, DDX28, DENND10, DET1, DHODH, DIPK1B, DIS3L, DNAJA1, DNAJB11, DNM3,
DOLK, DOT1L, DPH2, DPM1, DPM3, DPY30, DRAP1, EAF1, EARS2, EED, EEF1A1, EFR3A, ELOA, ELOF1, EMC1, ENO1, EPC1, EPOP, ESRRA, EXOC7, EXOC8, FADD, FAM229A, FAM50A, FARS2,
FASN, FBXO11, FCGR1A, FDFT1, FERMT1, FLII, FNDC10, FOXO3B, FPGS, GABPB2, GADD45GIP1, GAGE12H, GART, GATA6, GCN1, GET1, GFOD2, GLIPR1L1, GLRX5, GOLGA6B, GOLGA6L6, GON4L, GOT2, GPI, GRK2,
GTPBP8, H1-2, H2AC25, H2AC7, H2AC8, HAPLN2, HARS2, HDHD5, HEMK2, HES1, HIKESHI, HMGN1, HNRNPA1L2, HOXA9, HOXD13, HSD17B1, HSD17B10, HSD3B1, HSPA13, HUS1, IFT46, IGF1R, IGLON5, IMMT, IMPDH2,
INTS10, INTS13, INTS14, INTS4, IPPK, IQGAP1, IRS2, ITGB5, KAT2A, KATNA1, KATNB1, KDM8, KIFBP, KLF5, KLHL11, KMT5B, KNTC1, KPNA2, KRAS, KRT8, KRTAP21-1, KRTAP5-3, LAMTOR4, LARP6, LARS2,
LCE1F, LCE2C, LCN6, LENG1, LGALS7B, LGALS9, LIG1, LLGL2, LRIG1, LRRC37A2, LRRC38, LSM12, MCMBP, MED10, MED25, MEN1, METTL17, MEX3A, MICOS10, MIMS1, MINDY2, MIPEP, MLX, MOK, MRPL1,
MRPL12, MRPL13, MRPL14, MRPL15, MRPL16, MRPL17, MRPL18, MRPL2, MRPL20, MRPL23, MRPL24, MRPL28, MRPL44, MRPL46, MRPL47, MRPL48, MRPL50, MRPL51, MRPL54, MRPL58, MRPL9, MRPS15, MRPS17, MRPS18B, MRPS18C,
MRPS2, MRPS26, MRPS27, MRPS30, MRPS6, MRPS7, MRPS9, MSL1, MTG1, MTHFD1, MUC20, MYBL2, MYO1H, NAA30, NAA35, NAGLU, NARS2, NCKAP1, NCOA4, NDUFA13, NDUFA2, NDUFA6, NDUFB1, NDUFB4, NEO1,
NFE2L3, NFRKB, NGRN, NISCH, NPM1, NPW, NR2C2AP, NSMCE1, NSUN4, NUP35, NUTM2A, ODF1, OR4K1, OR5AK2, OR6B3, PARS2, PDCD6IP, PDCL3, PFAS, PGLS, PIGH, PIGU, PIGV, PIK3CA, PLA2G6,
PLCE1, PLEKHJ1, PLG, PMM2, POLE3, POLG, POLG2, POLR2M, PPA2, PRADC1, PRCC, PRKAB1, PRKACA, PRKRIP1, PRORP, PRUNE1, PSMG1, PTBP1, PTCD1, PTDSS1, PTTG1, QRICH1, RAB10, RAB6A, RABIF,
RABL2A, RADIL, RALBP1, RANBP1, RARS2, RB1CC1, RBM33, RCN2, RCOR1, REV3L, RGMB, RGP1, RHBDF1, RHOF, RICTOR, RING1, RMI2, RMND5A, RNASEK, RPL13A, RPL15, RPL21, RPL23A, RPL35A, RPL36A,
RPL6, RPL7L1, RPRD1B, RPS10, RPS2, RPSA, RRN3, RTTN, SAMD4B, SDHA, SDHB, SHC1, SIMC1, SINHCAF, SLC19A2, SLC20A1, SLC25A10, SLC25A41, SLC2A1, SLC33A1, SLC35B2, SLC3A2, SLC4A7, SMAD4, SMARCA4,
SMG1, SMS, SNRPD3, SOWAHC, SP2, SPIC, SPICE1, SPINT2, SPRR1B, SPTSSA, SREBF1, SRM, SRSF9, SSBP1, SSH2, SSX5, STAMBP, STN1, STOX1, STX4, STXBP3, SUMO2, SUZ12, SYNCRIP, TADA2A,
TADA3, TAF5L, TAS2R10, TBC1D10C, TBC1D28, TCF7L2, TECR, TEDC2, TEFM, TEN1, TEPSIN, TFAP4, TIMMDC1, TKT, TLCD1, TMEM219, TMEM230, TMEM97, TMSB10, TNFRSF8, TOX4, TRAPPC14, TRIM61, TSEN34, TTC7A,
TUBB4B, TUBE1, TWNK, UBA5, UBA6, UBAC1, UBE2G2, UBE2J2, UBE2S, UBE2Z, UCHL5, UFM1, ULK1, UMPS, UQCR10, UQCRQ, USP18, USP4, UTP14A, UXS1, VCL, VEZF1, VPS26A, VPS29, VPS36,
VTI1B, WARS2, WASF2, WBP4, WDR36, WDR45, WDR48, WDR70, XKR8, XPO7, XRCC2, YEATS2, YPEL1, YWHAZ, ZC3H13, ZDHHC8, ZFC3H1, ZMIZ1, ZNF687, ZNRD2
